# spindle pole body separation in absence of mitotic spindle

Organism: Schizosaccharomyces pombe
Source: PomBase single-locus phenotype annotations

A cellular process phenotype in which the spindle pole body (SPB) duplicates normally, and the SPBs separate, in a cell that does not form a mitotic spindle or undergo cytokinesis. The DNA and nucleus may go on to divide in the absence of a spindle, with each DNA mass associated with an SPB.

Genes whose perturbation gives this phenotype (1):
- cdc11 (SIN component scaffold protein cdc11): cdc11-119 (unknown, Not assayed or wild type, microscopy) PMID:20967237

Identifier: FYPO:0007860
Synonyms: SPB separation in absence of mitotic spindle; spindle pole body separation in absence of mitotic spindle during vegetative growth
Parent terms: is a abnormal cell cycle process; part of nuclear division in absence of mitotic spindle
